Organism: Xenopus laevis
Source: Gene Ontology annotations
Aspect: molecular function
Evidence codes: IPI physical interaction; ISS sequence or structural similarity

Genes annotated directly (2):
- c-answer.L (cold-blooded animal-specific wound epithelium receptor-binding protein L homeolog): enables, IPI PMID:31644900
- fgf1.L: enables, ISS

GO term: fibroblast growth factor receptor binding
Binding to a fibroblast growth factor receptor (FGFR).
Identifier: GO:0005104
Synonyms: FGF receptor binding; FGFR binding
Parent terms: is a growth factor receptor binding
